adult anterior optic tract
Drosophila melanogaster, Alliance of Genome Resources curated wild-type expression

Tract that emerges from the medial part of the lobula (Ito et al., 2014). One branch ends in the anterior optic tubercle (AOTU) while the other makes a medial turn to terminate in the superior medial posterior ventrolateral protocerebrum (PVLP) of the adult brain (Ito et al., 2014). It demarcates the boundaries of the PVLP (lateral region), anterior VLP (superior and lateral region), AOTU (inferior-lateral region) and lateral horn (inferior region) (Ito et al., 2014).

Identifier: FBbt:00100337
Synonyms: AOT
Parent terms: is a fascicle; part of adult cerebral ganglion

Genes expressed here (3):
- Ugt36D1 (UDP-glycosyltransferase family 36 member D1): (adult stage, in situ reporter) PMID:16802334
- NaCP60E (Na channel protein 60E): (adult stage, immunohistochemistry) PMID:12488978
- SLC22A (SLC22A family member): (adult stage, immunohistochemistry) PMID:27146270
